Organism: Homo sapiens
Source: Harmonizome dataset GAD Gene-Disease Associations
Set type: disease
Association: gene-disease associations curated from genetic association studies
Measurement: genetic association by data aggregation from genome-wide association and other genetic association studies

Genes (8):
BMP6, THADA, KLHL26, MTHFR, GRM7, TGFA, FHIT, CRLF1

Gene set: cleft lip
